Organism: Homo sapiens
Source: miEAA, GO Annotations indirect mature

microRNAs (247):
hsa-let-7a-5p hsa-let-7b-5p hsa-let-7c-5p hsa-let-7d-5p hsa-let-7e-5p hsa-let-7f-5p hsa-let-7g-5p hsa-let-7i-5p hsa-miR-1-3p hsa-miR-105-5p hsa-miR-10a-3p hsa-miR-1224-3p hsa-miR-1233-5p hsa-miR-1249-3p hsa-miR-1249-5p hsa-miR-1273h-5p hsa-miR-1277-5p hsa-miR-128-3p hsa-miR-1288-5p hsa-miR-129-5p hsa-miR-1294 hsa-miR-1305 hsa-miR-130a-3p hsa-miR-130b-3p hsa-miR-130b-5p
hsa-miR-133a-3p hsa-miR-1343-3p hsa-miR-139-3p hsa-miR-140-5p hsa-miR-143-3p hsa-miR-1468-5p hsa-miR-146b-5p hsa-miR-149-3p hsa-miR-181a-5p hsa-miR-181b-2-3p hsa-miR-181b-3p hsa-miR-1827 hsa-miR-18b-5p hsa-miR-190a-3p hsa-miR-190a-5p hsa-miR-190b-5p hsa-miR-1910-3p hsa-miR-1976 hsa-miR-199a-3p hsa-miR-202-3p hsa-miR-203a-3p hsa-miR-203a-5p hsa-miR-211-3p hsa-miR-214-5p hsa-miR-218-5p
hsa-miR-221-3p hsa-miR-223-3p hsa-miR-223-5p hsa-miR-2276-3p hsa-miR-23a-5p hsa-miR-23b-5p hsa-miR-24-3p hsa-miR-26a-5p hsa-miR-26b-5p hsa-miR-27a-3p hsa-miR-28-5p hsa-miR-297 hsa-miR-298 hsa-miR-299-3p hsa-miR-29a-3p hsa-miR-29b-3p hsa-miR-302a-5p hsa-miR-3065-5p hsa-miR-3074-5p hsa-miR-30b-3p hsa-miR-30c-1-3p hsa-miR-30c-2-3p hsa-miR-3122 hsa-miR-3126-5p hsa-miR-3153
hsa-miR-3179 hsa-miR-3182 hsa-miR-3194-5p hsa-miR-3197 hsa-miR-3199 hsa-miR-3202 hsa-miR-331-3p hsa-miR-335-5p hsa-miR-342-5p hsa-miR-34a-5p hsa-miR-34c-5p hsa-miR-3612 hsa-miR-3614-5p hsa-miR-365a-5p hsa-miR-365b-5p hsa-miR-3674 hsa-miR-3689a-3p hsa-miR-3689b-3p hsa-miR-3689c hsa-miR-3689d hsa-miR-373-3p hsa-miR-377-5p hsa-miR-383-3p hsa-miR-383-5p hsa-miR-3913-5p
hsa-miR-3929 hsa-miR-421 hsa-miR-425-3p hsa-miR-4273 hsa-miR-4279 hsa-miR-4284 hsa-miR-4420 hsa-miR-4452 hsa-miR-4458 hsa-miR-4476 hsa-miR-4478 hsa-miR-4500 hsa-miR-450a-1-3p hsa-miR-4537 hsa-miR-455-3p hsa-miR-4643 hsa-miR-4649-3p hsa-miR-4651 hsa-miR-4662a-3p hsa-miR-4664-5p hsa-miR-4668-5p hsa-miR-4676-5p hsa-miR-4680-3p hsa-miR-4703-3p hsa-miR-4710
hsa-miR-4711-3p hsa-miR-4717-3p hsa-miR-4719 hsa-miR-4722-3p hsa-miR-4728-5p hsa-miR-4740-3p hsa-miR-4746-3p hsa-miR-4753-3p hsa-miR-4766-5p hsa-miR-4768-5p hsa-miR-4772-3p hsa-miR-4777-3p hsa-miR-4802-3p hsa-miR-483-3p hsa-miR-483-5p hsa-miR-485-5p hsa-miR-486-3p hsa-miR-498-5p hsa-miR-5011-5p hsa-miR-504-5p hsa-miR-505-3p hsa-miR-514a-3p hsa-miR-514b-3p hsa-miR-5190 hsa-miR-532-5p
hsa-miR-539-5p hsa-miR-542-3p hsa-miR-544a hsa-miR-548ae-3p hsa-miR-548ah-3p hsa-miR-548aj-3p hsa-miR-548am-3p hsa-miR-548aq-3p hsa-miR-548j-3p hsa-miR-548x-3p hsa-miR-5582-3p hsa-miR-5589-3p hsa-miR-567 hsa-miR-5683 hsa-miR-5693 hsa-miR-574-5p hsa-miR-575 hsa-miR-576-5p hsa-miR-603 hsa-miR-608 hsa-miR-6086 hsa-miR-6134 hsa-miR-615-3p hsa-miR-628-5p hsa-miR-630
hsa-miR-642a-3p hsa-miR-642b-3p hsa-miR-6499-3p hsa-miR-650 hsa-miR-6511a-5p hsa-miR-6513-5p hsa-miR-6514-3p hsa-miR-6516-5p hsa-miR-665 hsa-miR-6717-5p hsa-miR-6726-3p hsa-miR-6727-3p hsa-miR-6732-3p hsa-miR-6733-5p hsa-miR-6737-5p hsa-miR-6739-3p hsa-miR-6739-5p hsa-miR-6742-3p hsa-miR-6746-5p hsa-miR-6747-3p hsa-miR-6747-5p hsa-miR-6765-5p hsa-miR-6771-3p hsa-miR-6771-5p hsa-miR-6778-3p
hsa-miR-6778-5p hsa-miR-6779-5p hsa-miR-6780a-5p hsa-miR-6783-3p hsa-miR-6785-5p hsa-miR-6788-5p hsa-miR-6797-5p hsa-miR-6799-5p hsa-miR-6809-3p hsa-miR-6811-3p hsa-miR-6812-5p hsa-miR-6817-3p hsa-miR-6819-5p hsa-miR-6833-3p hsa-miR-6840-3p hsa-miR-6847-3p hsa-miR-6851-5p hsa-miR-6852-5p hsa-miR-6858-3p hsa-miR-6867-5p hsa-miR-6873-3p hsa-miR-6875-3p hsa-miR-6875-5p hsa-miR-6876-5p hsa-miR-6880-5p
hsa-miR-6883-5p hsa-miR-6884-5p hsa-miR-6885-3p hsa-miR-6890-5p hsa-miR-7106-5p hsa-miR-7110-3p hsa-miR-7152-5p hsa-miR-7156-5p hsa-miR-7159-5p hsa-miR-7160-5p hsa-miR-7847-3p hsa-miR-7853-5p hsa-miR-7977 hsa-miR-8052 hsa-miR-8053 hsa-miR-8065 hsa-miR-8075 hsa-miR-8485 hsa-miR-887-5p hsa-miR-939-3p hsa-miR-98-5p hsa-miR-99b-3p

microRNA set: cell activation (GO:0001775)
